Organism: Mus musculus
Source: miEAA, GO Annotations indirect mature

microRNAs (34):
mmu-let-7b-5p, mmu-miR-1306-5p, mmu-miR-17-5p, mmu-miR-181a-5p, mmu-miR-1903, mmu-miR-199a-3p, mmu-miR-199b-3p, mmu-miR-297a-5p, mmu-miR-297b-5p, mmu-miR-297c-5p, mmu-miR-301b-3p, mmu-miR-30e-5p, mmu-miR-3100-3p, mmu-miR-335-3p, mmu-miR-377-3p, mmu-miR-448-3p, mmu-miR-466d-5p, mmu-miR-466h-5p, mmu-miR-466i-5p, mmu-miR-466j, mmu-miR-466k, mmu-miR-466l-5p, mmu-miR-466m-5p, mmu-miR-466n-5p, mmu-miR-471-3p,
mmu-miR-488-3p, mmu-miR-541-5p, mmu-miR-542-3p, mmu-miR-665-3p, mmu-miR-669i, mmu-miR-669j, mmu-miR-669m-5p, mmu-miR-7b-5p, mmu-miR-9-5p

microRNA set: protein homotrimerization (GO:0070207)
